Organism: Rattus norvegicus
Source: Rat Genome Database disease ontology annotations
Evidence codes: ISO sequence orthology

Genes annotated directly (1):
- Plg (plasminogen): ISO from OMIM; ISO from ClinVar PMID:16849641

Disease: hereditary angioedema 4
A hereditary angioedema that is characterized by pisodic subcutaneous or submucosal edema with onset usually in adulthood and that has material basis in heterozygous mutation in the PLG gene on chromosome 6q26.
Identifier: DOID:0061390
Synonyms: HAE4
Parent terms: is a hereditary angioedema
